Organism: Homo sapiens
Source: GenCC gene-disease validity submissions

Genes (4):
- SEC61B (SEC61 translocon subunit beta): moderate (autosomal dominant, Genomics England PanelApp)
- SEC63 (SEC63 protein translocation regulator): supportive (autosomal dominant, Orphanet) PMID:24886261
- PRKCSH (PRKCSH beta subunit of glucosidase II): definitive (autosomal dominant, Ambry Genetics); definitive (autosomal dominant, ClinGen) PMID:12529853 PMID:12577059; strong (autosomal dominant, Genomics England PanelApp); strong (autosomal dominant, Labcorp Genetics (formerly Invitae)) PMID:12500201 PMID:12529853; 2 more
- LRP5 (LDL receptor related protein 5): supportive (autosomal dominant, Orphanet) PMID:24706814

Disease: polycystic liver disease 1
Identifier: MONDO:0008265
